Organism: Homo sapiens
Source: DisGeNET, all sources
Class: Mental Process

Score 0.1 to 0.3 (854):
ASIC2, ACTB, ADARB1, ADCY2, ADCY5, AP2A1, AP2B1, ALCAM, ALOX12P1, APBA1, APBB2, ARVCF, ASTN1, ZFHX3, RERE, ATP1B2, KIF1A, ADGRB1, ADGRB2, BCHE, BDNF, BNIP3L, KLF9, C2, MPPED1,
CACNA1C, CACNA1D, CACNA1E, CACNB1, CALU, CAMK4, CDH2, CDH4, CDH7, CDH8, CDH9, CDH13, CHD2, FOXN3, CHRNE, CPD, CRHR1, CUX1, CYP2D7, CYP2D8P, CYP21A2, DAB1, DGKB, BRINP1, DCC,
GSDME, DIAPH1, DLG1, DLG2, DOCK3, DPP4, DPYD, DRD2, DTNA, DUSP6, ECE1, EFNA5, EGR3, EIF4B, EIF4E, ELAVL2, EPHA5, EPHA7, ERBB2, ERBB3, ERBB4, ESRRG, ETV1, EXT1, EYA2,
FDPSP3, FGF12, GPC5, FOXO3, FLOT2, XRCC6, GABRA4, GABRB1, GABRB3, GABRG3, GCH1, B4GALT1, GLI3, GOLGA3, GP1BA, GPM6A, GPR19, GPR26, MKNK2, GRIA4, GRID1, GRID2, GRIK2, GRIK4, GRIN2B,
GRIN2D, GRM3, GRM8, PDIA3, GTF2I, H2BC5, HTT, HIP1, HTR1B, INPP5D, ITGA9, ITGB7, KCNB1, KCNC4, KCNH1, KCNJ4, KCNJ6, KCNN2, KLC1, KPNA1, KPNA2, AFF3, LMX1A, LY6H, LY75,
MAN2A1, MAP4, MEF2C, MFAP3, MGST1, MICB, MITF, MMP17, MNT, MSH5, MSRA, MYBPC3, MYT1, NCAM1, NCAM2, NFIA, NFIB, NFIC, CNOT4, NOVA1, NPY1R, NTRK2, OPA1, OPCML, OPRL1,
OTX2, OVOL1, PALM, PAM, PRKN, PARN, PCCA, PCDH9, PDE1C, PDE4B, PDE4D, PDK2, PEX13, PFAS, PFDN1, PFKFB2, PFKFB4, PFKM, PHF2, PIK3C2G, PLCL1, POR, POU3F2, MED1, PPOX,
PPP2R2B, PRKAG1, PRKCA, PRKCB, PRKG1, MAP2K1, RELN, PSEN1, PSMD2, PTCH1, PTK2, PTPRD, PTPRK, PTPRN2, RAP1A, ARID4A, ROBO1, ROBO2, RORA, RPS26, RREB1, SALL1, ATXN1, SCN1A, SCN2A,
SFSWAP, SH3GL1, SLC4A1, SLC12A4, SOX5, SPOCK1, SREBF2, STXBP1, SYT1, CNTN2, TBCE, TCF4, TCF7L2, TEAD1, TFAP2B, TLE4, TNXB, TOP1, TRAF3, TRPS1, UBE2E1, USP4, UTRN, VRK2, VSNL1,
ZAP70, ALMS1, BRD3, CDK2AP1, AP3B2, DYSF, H2AC6, MAD1L1, ANXA9, STK24, CUL3, SORBS2, PPFIA2, SLC43A1, PKP4, NIPSNAP1, ELP1, HAT1, CDC14B, MADD, SLC25A12, CADPS, OASL, DYNLL1, DNAH11,
GBF1, KAT2B, LDB1, MTMR3, CACNA1I, CACNA1H, BSN, MAP3K14, BRSK2, SLC33A1, DCLK1, LARGE1, MAGI1, CACNA2D2, MFHAS1, TGM5, NRXN3, NRXN1, NRXN2, TGFBRAP1, SELENOF, LPXN, MED27, GSTO1, AKAP6,
PIGL, NPEPPS, SCAMP1, KIF20B, RGS6, PPIP5K1, FAM53B, DEPDC5, KDM4A, CEP57, ZNF646, KIAA0408, DCAF1, KNTC1, ZNF536, IP6K1, MFAP3L, TLK1, SRGAP3, MRC2, RABGAP1L, USP3, NR1D2, PPP4R1, AKT3,
DNAL4, PDIA6, MBNL2, FARP1, MPHOSPH9, DENND4A, PCGF3, BTN2A2, ARIH2, OLFM1, LRRN2, BAIAP2, SLC25A17, NEBL, RNASEH2A, DPYSL4, COLEC10, SCGN, CELF2, AVIL, TBR1, AHCYL1, ZNF271P, SDCCAG8, BRD8,
TLK2, WWP2, RAPGEF4, TRIOBP, BTN3A2, PTPRT, FAF1, DMC1, HHLA2, SUPT16H, SYNRG, POU6F2, EPN2, MAPRE3, HABP4, SCMH1, TCF25, MAST1, SORCS3, TTC39A, IGSF9B, STK38L, MYO16, KDM4B, ZNF609,
TBC1D9B, WAPL, VWA8, AVL9, KDM4C, ZNF423, SIPA1L3, DDN, ZZEF1, FCHO1, ZCCHC14, GANAB, FAM120A, JMJD6, PRRC2C, NUP210, PLCL2, SIK2, PLCB1, PDS5A, CAMTA1, ZC3H7B, SATB2, WASHC4, NEDD4L,
SMCHD1, CRTC1, ZFPM2, KCNH3, CBX5, RBFOX2, RABGAP1, PLXNB2, TMEM245, OSBP2, ZNF318, SLC24A2, SUN2, NGEF, BACE2, ZNF521, KBTBD2, SH2B1, TENM4, OSBPL3, CNTNAP2, AUTS2, GIGYF2, FBXL5, FAM162A,
CNNM3, RGS17, NBEA, SND1, TSPAN13, FOXP1, AGO2, SALL3, RNF115, TNRC6A, GOLIM4, ZC3H7A, SETD2, CTNNA3, SNX8, HOOK2, PURG, ANAPC4, ZFTRAF1, NTM, TMED5, WDPCP, DERA, TMX2, POLR1D,
TNNI3K, PHF20L1, RAPGEFL1, TBC1D7, PHF21A, MEX3C, ZMYND10, UBR5, SNX7, PRKAG2, PCYOX1, REV1, SCLY, VPS54, CYRIB, MED15, NBAS, ASB4, ACSL5, UIMC1, RAPGEF6, WWOX, MAP3K20, BCL11A, LRP1B,
PANK1, CNTN5, PCBP3, DGCR8, NEURL1B, CNGB3, RBFOX1, DNAJB12, TET2, GIPC2, GON4L, EXD3, ABITRAM, PINX1, PHIP, CRTAC1, FIGN, RBM23, USP40, STK32B, YOD1, DNAJA4, MAML3, BMP2K, PPP1R9A,
TMEM127, NPLOC4, PACS1, VAC14, POLR3B, ATF7IP, INAVA, CSGALNACT1, CACNA2D3, ARHGAP15, PPP2R2D, PSENEN, ASH1L, LMO3, INKA2, STK31, KIAA1217, PARD3, SPPL2B, STOX2, BBX, COQ8A, CCDC47, RARS2, KNL1,
CAMK1D, RTN4, PAK5, TMEM63C, SLC4A10, SLC24A3, BIRC6, TENM2, GALNT16, GATAD2B, AMIGO1, SLC12A5, LRFN2, INTS2, SRGAP1, NUFIP2, LRRC7, UNC79, KCNT1, MRTFA, TSHZ3, NYAP2, DPP10, USP28, ZBTB4,
FBRSL1, ZSWIM6, LRRC4C, TNRC6C, SHTN1, DENND1A, CADM3, ZNF462, CACNG7, EXOC4, PCIF1, SLC39A8, XPO4, AKTIP, CDH22, TMEM267, CSMD1, NDST4, LMF1, EFCAB6, FBXL17, RANBP17, BCL11B, WNK2, DBNDD1,
MAPKAP1, SPAG16, CORO7, TBL1XR1, ZNF385D, ZNF668, MCTP1, RERGL, CCDC134, GGNBP2, JADE1, ELOVL7, ESRP2, FBXL18, SEMA6D, MYO19, EDEM3, KCNIP4, THSD7B, PRR7, TMEM177, ASXL3, TMEM163, DIAPH3, ISCA1,
LINC00529, FAM167A, HSDL1, CALN1, ATG10, ESYT3, KLF16, TTC29, ARB2A, LRRC8C, ATP13A4, ZDHHC18, MON1A, CYSTM1, MAML2, ST6GAL2, GJA10, MYO18B, PHF5A, ZBTB45, LINGO1, PLXDC2, TMTC4, SHANK3, CNTNAP4,
RPS2P7, ABCC10, DPH6, VWA5B2, ERI1, ANGEL2, KIFC2, CREB3L1, NUP210L, MTRFR, PLXNA4, LIN52, ZNF804A, NDUFAF2, SNX29, ATP6AP1L, SPECC1, SHKBP1, ZNF276, PGAP3, CACNA2D4, CADPS2, FOXP2, POM121L2, RP1L1,
FNIP1, STX1B, GLCCI1, KLHL32, CCDC85A, GALNT13, KLHL29, DIS3L, FOXP4, PHACTR3, GRIN3A, ARAP1, AGAP2, AGAP1, SPPL3, MSI2, EFCAB13, LRRIQ3, WDR64, CNTNAP5, TMEM182, CPNE4, CCDC26, SGCZ, UNC5D,
MYO3B, NOL4L, MACROD2, TMEM120B, B3GLCT, FBXL16, IL34, LINC02210, CILP2, OVAAL, FAM78B, NOL4L-DT, CHADL, CNTN4, SPMIP2, SLC7A13, AK8, TTLL11, FAM120AOS, DENND5B, MDGA2, LONRF2, UBXN2A, NIM1K, GLIS3,
KCNG3, DZIP1L, ANKRD23, SPRED2, TMEM192, KHDRBS2, TSNARE1, C8orf74, CABCOCO1, OR9Q1, OR5B17, ZEB1-AS1, JMJD1C, SLC39A12, EEF1AKMT1, CCDC162P, PHACTR1, SDK1, THSD7A, ZBTB38, CADM2, METAP1D, LCORL, MCM9, SCML4,
NEGR1, SGMS1, HS6ST3, MDGA1, LINC02288, LINC00922, LINC00907, MIR646HG, LINC00636, FBXW12, SUMF1, LINC00698, LINC01019, KIAA0825, LINC03122, LINC01289, LINC01299, C14orf39, LUZP2, PRSS53, BRINP3, MAP3K20-AS1, SLC35F4, MYBPHL, SH3RF3,
EYS, ZFP57, NME9, IRF2BP2, STUM, MAST4, LHFPL3, H1-12P, SLC16A12, ENO4, LINC01551, RPL7AP66, CEACAM22P, FAM180A, GUCY2GP, MYO18A, HNRNPKP3, MIR100HG, LINC02789, LINC01122, TEX41, CCSER1, RGS7BP, STMND1, SAMD12,
VWC2L, CELF2-AS2, NR2F1-AS1, TYW1B, PTCHD4, BDNF-AS, LINC02905, PURPL, THRB-AS1, MIR9-2HG, TMEM200C, LHFPL3-AS1, SVIL2P, SYNDIG1L, MIR924HG, NALF1, LITATS1, MEIKIN, LMO7DN, FHIP1A, SHISA9, ZSCAN30, VTI1BP3, MAPT-AS1, SEMA3F-AS1,
ZSCAN16-AS1, MAPRE3-AS1, CCNT2-AS1, URAHP, USP3-AS1, CCDC18-AS1, CADM3-AS1, FOXO6, LINC01004, LMCD1-AS1, OTX2-AS1, FCF1P7, BAALC-AS1, LINC01539, MALINC1, TMEM161B-DT, ADD3-AS1, SIX3-AS1, MIR3681HG, LINC03123, DPH6-DT, LY75-CD302, FPGT-TNNI3K, CORO7-PAM16, MSH5-SAPCD1,
UBE2F-SCLY, ZRANB2-DT, EFCAB6-AS1, LINC01806, LINC01505, LINC02607, LINC01358, LINC01111, LINC01470, SAMMSON, CHL1-AS2, LINC01793, PPP4R1-AS1, LINC02240, LINC01725, LINC01524, HDAC2-AS2, LINC01478, ITGA9-AS1, SMIM15-AS1, DISC1FP1, LINC01876, MEF2C-AS1, LINC01422, SCN1A-AS1,
MYO3B-AS1, LINC02147, LINC02552, LINC01414, LINC01905, FOXG1-AS1, LINC01170, LHX5-AS1, LINC02210-CRHR1, LINC02715, DDN-AS1, LINC02445, LINC02409, LINC02281, LINC02326, G2E3-AS1, LINC01958, LINC02241, LINC02645, LINC02742, LINC02755, LINC01661, LINC02057, RNU6-277P, RNU6-903P,
LINC02335, LINC01965, LINC01967, LINC02438

Disease: mathematical ability
UMLS: C0596887
